Phenotype: Renal sodium wasting
Species: Homo sapiens
Database: Human Phenotype Ontology gene annotations
Description: An abnormally increased sodium concentration in the urine in the presence of hyponatremia.
Identifier: HP:0012606
Synonyms: Kidney sodium wasting; Renal Na wasting; Renal Na+ wasting
Parent terms: is a Abnormal urine sodium concentration

Genes with this phenotype in their diseases (7):
- KCNJ10 (potassium inwardly rectifying channel subfamily J member 10): EAST syndrome (ORPHA:199343, very frequent); EAST syndrome (OMIM:612780, 5/5)
- GATM (glycine amidinotransferase): Primary Fanconi renotubular syndrome (ORPHA:3337, frequent)
- NDUFAF6 (NADH:ubiquinone oxidoreductase complex assembly factor 6): Primary Fanconi renotubular syndrome (ORPHA:3337, frequent)
- SLC34A1 (solute carrier family 34 member 1): Primary Fanconi renotubular syndrome (ORPHA:3337, frequent)
- HSD11B2 (hydroxysteroid 11-beta dehydrogenase 2): Apparent mineralocorticoid excess (ORPHA:320)
- EHHADH (enoyl-CoA hydratase and 3-hydroxyacyl CoA dehydrogenase): Primary Fanconi renotubular syndrome (ORPHA:3337, frequent)
- CYP11B2 (cytochrome P450 family 11 subfamily B member 2): Early-onset familial hypoaldosteronism (ORPHA:556030, very frequent)

Genes in whose patients this phenotype was looked for and not seen (1):
- SEC61A1 (SEC61 translocon subunit alpha 1): hyperuricemic nephropathy, familial juvenile type 4 (OMIM:617056, 0/2)
